Transcription factor: SOX7 (SRY-box transcription factor 7)
Species: Homo sapiens
Database: ChEA3 tissue library, cervix
Content: genes co-expressed with the factor in samples of this tissue

Co-expressed genes (300):
S100A10, ANXA3, EPCAM, GJB3, GALNT14, F3, CRYBG1, PLEK2, ARF6, ANXA2, ALCAM, XDH, TPM3, HCG4, ANXA1, YWHAZ, PTPN12, GPR39, SERPINB7, CDC42, CDC50B, PTBP3, SELENOT, GALNT3, COL17A1,
CLDN7, BMAL2, BNC1, ARHGEF35, CAB39, PRKCQ, PAK2, GCK, MYH16, FAM111A, KLF7, TGFA, GJB2, C1orf116, CAP1, LRRC8C, ZBED2, SERPINB2, CST6, CDH3, APCDD1L, LHX6, ARL4C, OVOL2, GOLT1A,
WNT7A, KRTAP2-3, CDCA4, TSPAN1, ITCH, INPP4B, TUBAL3, EDARADD, SQOR, ARPC2, B3GNT5, KCNQ5, PHYHIPL, ARB2BP, KDF1, PTPN1, AC005336.4, EIF2S1, STK24, PPP4R4, AFAP1L2, AL590763.16, STEAP1B, GCNT1, CCNK,
ARG2, CGB8, RAB38, ADGRF4, AL109923.1, LHX1, ITGA6, CLDN1, OCIAD2, UBE2V1, YWHAB, CDS1, LAMC2, SOX15, NKX1-2, TP63, HTR7, EHF, BIK, PPP1R14C, EMB, RSPO4, FLRT3, IRX4, B3GNT3,
SERPINB5, NPBWR1, RP11-402P6.12, PSMC1, MICAL2, FAM3C2P, ELAVL2, INSYN2B, BTBD7, FKBP1A, MRGPRX3, CTCFL, EFNB2, S100A14, SLFN13, CAPZA1, MTSS1, ANXA8, RPS26P4, QRFPR, DCBLD2, CAV1, COL22A1, RAB22A, STEAP1,
CAV2, ALDH1A3, ASIC2, BLCAP, RGS20, ACTBL2, MAPRE1, C1orf74, MAJIN, HMGA1P1, ZNF732, SERINC2, GABRA5, GINS1, LAMA3, GPAT2, SDR42E1, SH2D5, NAA20, UAP1, OR2W3, MYO1B, CD2AP, IGFBPL1, RMI1,
IRF6, BEX1, NTF4, ESX1, CGB7, DUSP11, STK39, RAP1GDS1, VEGFC, EVA1A, GPR87, CTC-454I21.3, HMGA2, FGF5, ANKRD20A10P, FGFBP1, TRNP1, RIPPLY2, NIPAL3, LYPLA1, TMCC3, RPSAP52, CTSV, P2RY2, VAPB,
RPL7AP28, ADAM19, S100A2, ESRP1, BCRP4, CXorf49, CXorf49B, HOOK1, GSTP1, ITGB6, NETO1, LPAR3, CDHR1, ETS1, CNTNAP3P2, ALOXE3, PPIAP9, SORCS3, PRNP, AC087762.1, SNX6, HNRNPA1P8, NKX2-4, CPNE4, ZNF518B,
ACTR3, TC2N, SPCS3, AD000091.3, TMEM171, PSMC1P9, PTHLH, LNX2, GYG1P1, NAA50, SMC1B, PCNPP3, ZNF204P, NET1, MRPL30P1, MATN3, STK24P1, C14orf39, SLITRK6, ERO1A, TINAGL1, MMP1, RP11-83M16.3, KCNS1, BNIP3P17,
FST, TEX30, ZNF878, EIF2S2, CYP24A1, KRT19P1, PNLIPRP3, RBBP8, TBX18, RP11-1070B7.2, FERMT1, FLRT2, IGKV1OR-2, TPT1P5, DSG2, HSPE1P3, LAMB3, PLAAT1, SLC2A9, RP11-478C6.6, TMEM125, MDFI, PDLIM1, DUSP10, GS1-44D20.1,
CTSC, OSTF1P1, CYP2J2, RPL5P9, VSTM2L, FOXD1, NETO2, POPDC3, RP11-420K14.3, GYG1P3, BNIP3P4, SYPL1, TACSTD2, MBOAT2, EEF1A1P27, UBE2N, CCND2, C7orf57, PPARD, BEX2, EMP1, THBS1, FBXL21P, EPHB2, ABCA11P,
DCK, AJAP1, BMS1P13, RP11-85G20.2, CAMK2N1, HNRNPA1P33, PLPPR5, BAIAP2L2, HTR1B, WIF1, ACTG1P11, ACTG1P2, GPR180, LL0XNC01-221F2.2, TPT1P6, GSKIP, HMGN2P31, AC079776.4, DENR, PSPC1P2, BMS1P15, ERH, RP11-1365D11.1, RB1, MOB3B
